Disease: chronic atrial and intestinal dysrhythmia
Species: Homo sapiens
Database: GenCC gene-disease validity submissions
Identifier: MONDO:0014528

Genes (1):
- SGO1 (shugoshin 1): limited (autosomal dominant, Ambry Genetics); supportive (autosomal recessive, Orphanet) PMID:25282101; moderate (autosomal recessive, PanelApp Australia) PMID:25282101
